Organism: Caenorhabditis elegans
Source: WormCat

Genes (23):
srab-17 srab-16 srab-1 srab-22 srab-26 srab-12 srab-10 srab-18 srab-23 srab-6 srab-9 srab-7 srab-14 srab-8 srab-25 srab-13 srab-21 srab-20 srab-3 srab-2 srab-24 srab-11 srab-4

Category: Transmembrane protein: seven transmembrane receptor: srab
